GO term: maintenance of protein location in cell cortex
Species: Candida parapsilosis CDC317
Database: Gene Ontology annotations
Description: A process in which a protein or protein complex is maintained in a specific location in the cell cortex.
Identifier: GO:0032065
Parent terms: is a maintenance of protein location in cell
Child terms with annotated genes: maintenance of protein location in cell cortex of cell tip (2)
Aspect: biological process
Evidence codes: IEA electronic annotation

Genes annotated directly (1):
- CPAR2_302100 (uncharacterized protein): acts upstream of or within, IEA

Further genes annotated to more specific terms (2):
- ACF2 (Acf2p)
- CBK1 (serine/threonine protein kinase)
